Set: phosphatidylethanolamine binding
Species: Homo sapiens
Database: Harmonizome dataset GO Molecular Function Annotations 2023
Description: Interacting selectively and non-covalently with phosphatidylethanolamine, any of a class of glycerophospholipids in which a phosphatidyl group is esterified to the hydroxyl group of ethanolamine. (Gene Ontology, GO_0008429)
Link: http://amigo.geneontology.org/amigo/term/GO:0008429
Set type: molecular function
Association: gene-molecular function associations from curated gene annotations
Measurement: association by literature curation

Genes (8):
- PLTP (phospholipid transfer protein)
- PEBP1 (phosphatidylethanolamine binding protein 1)
- ESYT1 (extended synaptotagmin 1)
- CD300A (CD300a molecule)
- ESYT3 (extended synaptotagmin 3)
- ESYT2 (extended synaptotagmin 2)
- TREM2 (triggering receptor expressed on myeloid cells 2)
- NF1 (neurofibromin 1)
